GALLIC ACID
Homo sapiens, Probes & Drugs

Targets (44):
- FBXO3 (F-box protein 3): biochemical pActivity 5.15
- MAPK1 (mitogen-activated protein kinase 1): biochemical pActivity 4.62
- CA13 (carbonic anhydrase 13): biochemical pActivity 5.01
- CA4 (carbonic anhydrase 4): biochemical pActivity 5.01
- TDP1 (tyrosyl-DNA phosphodiesterase 1): biochemical pActivity 5.8
- CA7 (carbonic anhydrase 7): biochemical pActivity 5.22
- TLR2 (toll like receptor 2): cellular pActivity 4.16
- SQLE (squalene epoxidase): biochemical pActivity 4.14
- DPP4 (dipeptidyl peptidase 4): biochemical pActivity 5.33
- LEF: biochemical pActivity 4.8
- CA1 (carbonic anhydrase 1): inhibitor; biochemical pActivity 5.5
- SNCA (synuclein alpha): biochemical pActivity 5.35
- RORC (RAR related orphan receptor C): biochemical pActivity 4.88
- CA3 (carbonic anhydrase 3): biochemical pActivity 5.13
- FUT7 (fucosyltransferase 7): biochemical pActivity 7.22
- CA6 (carbonic anhydrase 6): biochemical pActivity 5.21
- HSD17B10 (hydroxysteroid 17-beta dehydrogenase 10): biochemical pActivity 6.0
- PPO3: biochemical pActivity 5.9
- KDM4E (lysine demethylase 4E): biochemical pActivity 6.45
- CA9 (carbonic anhydrase 9): biochemical pActivity 5.16
- HPGD (15-hydroxyprostaglandin dehydrogenase): biochemical pActivity 5.15
- FFP: biochemical pActivity 5.05
- FUT4 (fucosyltransferase 4): biochemical pActivity 4.85
- ST3GAL1 (ST3 beta-galactoside alpha-2,3-sialyltransferase 1): biochemical pActivity 4.72
- GALNT2 (polypeptide N-acetylgalactosaminyltransferase 2): cellular pActivity 5.94
- CA5A (carbonic anhydrase 5A): biochemical pActivity 5.39
- CA12 (carbonic anhydrase 12): biochemical pActivity 5.11
- CA14 (carbonic anhydrase 14): biochemical pActivity 5.15
- P4HA1 (prolyl 4-hydroxylase subunit alpha 1): biochemical pActivity 4.52
- SELL (selectin L): biochemical pActivity 4.56
- MAPT (microtubule associated protein tau): biochemical pActivity 5.7
- LUXP: biochemical pActivity 4.3
- TP53 (tumor protein p53): biochemical pActivity 4.95
- SELP (selectin P): biochemical pActivity 4.72
- ALDH1A1 (aldehyde dehydrogenase 1 family member A1): biochemical pActivity 5.38
- FUT6 (fucosyltransferase 6): biochemical pActivity 4.85
- PPO4: biochemical pActivity 5.9
- ALDOA (aldolase, fructose-bisphosphate A): biochemical pActivity 4.7
- CA2 (carbonic anhydrase 2): biochemical pActivity 5.65
- SERPINE1 (serpin family E member 1): biochemical pActivity 5.18
- PPO2: biochemical pActivity 5.9
- LMNA (lamin A/C): biochemical pActivity 6.55
- CA5B (carbonic anhydrase 5B): biochemical pActivity 5.0
- PPO1: biochemical pActivity 5.9
